Organism: Xenopus tropicalis
Source: Gene Ontology annotations
Aspect: biological process
Further genes annotated only to more specific terms: 387
Evidence codes: IEA electronic annotation

Genes annotated directly: acts upstream of or within, IEA (78):
LOC101735039, LOC116408039, LOC100491360, LOC105947537, dntt, LOC116407661, LOC101733728, LOC101733980, LOC108647869, LOC108645679, LOC116409808, LOC105947845, pold2, dnase1l1, peg10, LOC116408836, LOC101731929, LOC116411644, LOC100494190, LOC116406901, LOC101731053, LOC105946248, LOC116411480, poli, rad51,
LOC116411595, LOC108647431, spo11, dnase2b, dmc1, dnase2, LOC116410834, dnase1l3, LOC101734517, LOC116406505, poll, LOC100497175, LOC116406653, LOC105947938, polm, polb, LOC108645796, LOC101731022, LOC108647387, top2a, rev1, rnf168, LOC105948353, LOC105948087, LOC108644818,
LOC105946367, LOC116407940, LOC116410983, LOC116407696, LOC116411687, rtl1, LOC108645137, LOC108647426, LOC100494601, top2b, LOC116406519, LOC101732922, LOC116409826, LOC105947221, ino80, LOC116408824, actr5, pole2, dclre1c, LOC116411075, dnase1l2, pole, LOC116410219, LOC105945812, rev3l,
LOC101733107, LOC116411722, LOC116412356

GO term: DNA metabolic process
Any cellular metabolic process involving deoxyribonucleic acid. This is one of the two main types of nucleic acid, consisting of a long, unbranched macromolecule formed from one, or more commonly, two, strands of linked deoxyribonucleotides.
Identifier: GO:0006259
Synonyms: cellular DNA metabolism; DNA metabolism
Parent terms: is a nucleic acid metabolic process
Child terms with annotated genes: telomere maintenance (43); DNA double-strand break processing (7); formation of extrachromosomal circular DNA (3); DNA replication (113); DNA topological change (8); DNA replication initiation (23); DNA repair (272); base-excision repair, AP site formation (4); base-excision repair, gap-filling (2); nucleotide-excision repair, DNA gap filling (4); DNA damage tolerance (14); DNA catabolic process (16); DNA recombination (153); DNA integration (75); DNA strand elongation (12); mitochondrial DNA metabolic process (9); DNA replication, Okazaki fragment processing (1); meiotic DNA double-strand break formation (4); DNA strand invasion (5); DNA protection (2); maintenance of DNA repeat elements (1); DNA-templated DNA replication maintenance of fidelity (22); resolution of DNA recombination intermediates (1); DNA biosynthetic process (30); DNA strand resection involved in replication fork processing (1); chromosomal 5-methylcytosine DNA demethylation pathway (2)
